# Mandibular Neoplasms

Organism: Homo sapiens
Source: Rat Genome Database disease ontology annotations
Evidence codes: EXP inferred from experiment; IEP expression pattern; ISO sequence orthology

Tumors or cancer of the MANDIBLE.

Genes annotated directly (4):
- BRAF (B-Raf proto-oncogene, serine/threonine kinase): EXP from CTD PMID:24859340
- CTNNB1 (catenin beta 1): ISO PMID:17259108
- DEFB1 (defensin beta 1): IEP PMID:11934727
- DEFB4A (defensin beta 4A): IEP PMID:11934727

Identifier: DOID:9005446
Synonyms: mandibular neoplasm; neoplasm of mandible
Parent terms: is a Jaw Neoplasms; is a Mandibular Diseases
